Organism: Homo sapiens
Source: Harmonizome dataset DGIdb Drug Targets 2026
Set type: drug
Association: protein-drug associations by data aggregation and curation
Measurement: association by data aggregation

Genes (6):
- RAD54L (RAD54 like)
- ATAD5 (ATPase family AAA domain containing 5)
- HSD17B10 (hydroxysteroid 17-beta dehydrogenase 10)
- CYP1A2 (cytochrome P450 family 1 subfamily A member 2)
- CYP2D6 (cytochrome P450 family 2 subfamily D member 6 (gene/pseudogene))
- CYP3A4 (cytochrome P450 family 3 subfamily A member 4)

Set: HARMAN
An indole alkaloid fundamental parent with a structure of 9H-beta-carboline carrying a methyl substituent at C-1. It has been isolated from the bark of Sickingia rubra, Symplocus racemosa, Passiflora incarnata, Peganum harmala, Banisteriopsis caapi and Tribulus terrestris, as well as from tobacco smoke. It is a specific, reversible inhibitor of monoamine oxidase A. (Chemical Entities of Biological Interest Ontology, CHEBI_5623)
Link: https://dgidb.org/results?searchType=drug&searchTerms=HARMAN
